ovarian carcinoma
Xenopus tropicalis, Alliance of Genome Resources disease annotations

An ovarian cancer that has material basis in epithelial tissue and is located in the ovary.

Identifier: DOID:4001
Parent terms: is a malignant ovarian surface epithelial-stromal neoplasm; is a carcinoma
Child terms with annotated genes: ovarian serous carcinoma (7); ovarian clear cell carcinoma (1); ovary adenocarcinoma (3)
Evidence codes: IEA electronic annotation

Associated genes (45):
- akt2 (v-akt murine thymoma viral oncogene homolog 2): implicated via orthology, IEA based on AKT2 (Hsa)
- amh (anti-Mullerian hormone): implicated via orthology, IEA based on AMH (Hsa)
- bmp7 (bone morphogenetic protein 7, gene 1): marker via orthology, IEA based on BMP7 (Hsa)
- cabin1 (calcineurin binding protein 1): implicated via orthology, IEA based on CABIN1 (Hsa)
- camk2n1 (calcium/calmodulin dependent protein kinase II inhibitor 1): implicated via orthology, IEA based on CAMK2N1 (Hsa)
- camk2n2 (calcium/calmodulin-dependent protein kinase II inhibitor 2): implicated via orthology, IEA based on CAMK2N1 (Hsa)
- casp6 (caspase 6): implicated via orthology, IEA based on CASP6 (Hsa)
- cav1 (caveolin 1): marker via orthology, IEA based on CAV1 (Hsa)
- ccnd1 (cyclin D1): implicated via orthology, IEA based on CCND1 (Hsa)
- ccne1 (cyclin E1): marker via orthology, IEA based on Ccne1 (Rno)
- ccng1 (cyclin G1): implicated via orthology, IEA based on CCNG1 (Hsa)
- ccr2 (chemokine (C-C motif) receptor 2): marker via orthology, IEA based on CCR5 (Hsa)
- dusp1 (dual specificity phosphatase 1): marker via orthology, IEA based on DUSP1 (Hsa)
- edn1 (endothelin 1): marker via orthology, IEA based on EDN1 (Hsa)
- hdac3 (histone deacetylase 3): marker via orthology, IEA based on HDAC3 (Hsa)
- hras (HRas proto-oncogene, GTPase): implicated via orthology, IEA based on Ras85D (Dme)
- kiss1 (kisspeptin): marker via orthology, IEA based on KISS1 (Hsa)
- kras (KRAS proto-oncogene, GTPase): implicated via orthology, IEA based on Ras85D (Dme)
- krasl (KRAS proto-oncogene, GTPase like): implicated via orthology, IEA based on Ras85D (Dme)
- l1cam (L1 cell adhesion molecule): marker via orthology, IEA based on L1CAM (Hsa) | implicated via orthology, IEA based on L1CAM (Hsa)
- letmd1 (LETM1 domain containing 1): marker via orthology, IEA based on LETMD1 (Hsa)
- LOC100485189 (trypsin): marker via orthology, IEA based on KLK13 (Hsa)
- LOC100485347 (trypsin): marker via orthology, IEA based on KLK13 (Hsa)
- LOC100487533 (trypsin): marker via orthology, IEA based on KLK13 (Hsa)
- map2k1 (mitogen-activated protein kinase kinase 1): marker via orthology, IEA based on MAP2K1 (Hsa)
- map2k6 (mitogen-activated protein kinase kinase 6): implicated via orthology, IEA based on MAP2K6 (Hsa)
- mmp13l (matrix metallopeptidase 13 (collagenase 3) like): marker via orthology, IEA based on MMP13 (Hsa) | implicated via orthology, IEA based on MMP13 (Hsa)
- mtus1 (microtubule associated scaffold protein 1): marker via orthology, IEA based on MTUS1 (Hsa)
- nme2 (NME/NM23 nucleoside diphosphate kinase 2): marker via orthology, IEA based on NME2 (Hsa)
- nras (neuroblastoma RAS viral (v-ras) oncogene homolog): implicated via orthology, IEA based on Ras85D (Dme)
- pak1 (p21 protein (Cdc42/Rac)-activated kinase 1): marker via orthology, IEA based on PAK1 (Hsa)
- prkca (protein kinase C, alpha): marker via orthology, IEA based on PRKCA (Hsa)
- prkci (protein kinase C iota): implicated via orthology, IEA based on aPKC (Dme) | marker via orthology, IEA based on PRKCI (Hsa)
- prkcz (protein kinase C zeta): implicated via orthology, IEA based on aPKC (Dme)
- ptk2 (protein tyrosine kinase 2): marker via orthology, IEA based on PTK2 (Hsa)
- rhoa.2 (ras homolog gene family, member A, gene 2): marker via orthology, IEA based on RHOA (Hsa)
- rhoc (ras homolog family member C): marker via orthology, IEA based on RHOA (Hsa); IEA based on RHOC (Hsa)
- six1 (SIX homeobox 1): marker via orthology, IEA based on SIX1 (Hsa)
- smad2 (SMAD family member 2): marker via orthology, IEA based on SMAD2 (Hsa)
- socs1 (suppressor of cytokine signaling 1): implicated via orthology, IEA based on SOCS1 (Hsa)
- socs2 (suppressor of cytokine signaling 2): implicated via orthology, IEA based on SOCS2 (Hsa)
- stk11 (serine/threonine kinase 11): implicated via orthology, IEA based on STK11 (Hsa)
- tff3 (trefoil factor 3, gene 1): marker via orthology, IEA based on TFF1 (Hsa)
- timp4 (TIMP metallopeptidase inhibitor 4): marker via orthology, IEA based on TIMP4 (Hsa)
- vegfd (vascular endothelial growth factor D): marker via orthology, IEA based on VEGFD (Hsa)

Further genes annotated to more specific terms (10):
- arhgef10l (Rho guanine nucleotide exchange factor 10 like)
- arid1a (AT-rich interaction domain 1A)
- cyp24a1 (cytochrome P450 family 24 subfamily A member 1)
- ehf (ETS homologous factor)
- pten (phosphatase and tensin homolog)
- tp53 (tumor protein p53)
- map2k4 (mitogen-activated protein kinase kinase 4)
- ncam1 (neural cell adhesion molecule 1)
- wt1 (WT1 transcription factor)
- bsg (basigin (Ok blood group))
